cellular response to sucrose starvation
Drosophila melanogaster, Gene Ontology annotations

Any process that results in a change in state or activity of a cell (in terms of movement, secretion, enzyme production, gene expression, etc.) as a result of deprivation of sucrose.

Identifier: GO:0043617
Parent terms: is a cellular response to starvation
Aspect: biological process
Evidence codes: IMP mutant phenotype

Genes annotated directly (1):
- Adgf-A (Adenosine deaminase-related growth factor A): involved in, IMP PMID:20940317
